GO term: acetyltransferase activator activity
Species: Arabidopsis thaliana
Database: Gene Ontology annotations
Description: Binds to and increases the activity of an acetyltransferase, an enzyme which catalyzes the transfer of an acetyl group to an acceptor molecule.
Identifier: GO:0010698
Synonyms: acetyltransferase stimulator activity
Parent terms: is a enzyme activator activity
Aspect: molecular function
Evidence codes: IBA biological aspect of ancestor

Genes annotated directly (2):
- AT5G58450 (Tetratricopeptide repeat (TPR)-like superfamily protein): enables, IBA
- EMB2753 (tetratricopeptide repeat (TPR)-containing protein): enables, IBA
